Organism: Xenopus laevis
Source: Gene Ontology annotations
Aspect: biological process
Evidence codes: IEA electronic annotation; ISS sequence or structural similarity

Genes annotated directly (1):
- ogdhl.L (oxoglutarate dehydrogenase like L homeolog): acts upstream of or within, ISS

Genes annotated directly: acts upstream of or within, IEA (23):
aco2.L aco2.S cs.L cs.S dlst.L dlst.S idh3a.L idh3a.S idh3b.S idh3g.S mdh2.L mdh2.S sdha.L sdha.S sdhb.L sdhb.S sdhc.S sdhd.L sdhd.S sucla2.L sucla2.S suclg1.S suclg2.L

GO term: tricarboxylic acid cycle
A nearly universal metabolic pathway in which the acetyl group of acetyl coenzyme A is effectively oxidized to two CO2 and four pairs of electrons are transferred to coenzymes. The acetyl group combines with oxaloacetate to form citrate, which undergoes successive transformations to isocitrate, 2-oxoglutarate, succinyl-CoA, succinate, fumarate, malate, and oxaloacetate again, thus completing the cycle. In eukaryotes the tricarboxylic acid is confined to the mitochondria. See also glyoxylate cycle.
Identifier: GO:0006099
Synonyms: citric acid cycle; Krebs cycle; oxidative TCA cycle; TCA cycle
Parent terms: is a primary metabolic process; part of aerobic respiration
